Gene list: mtr
Organism: Homo sapiens
Source: Harmonizome dataset GeneRIF Biological Term Annotations
Set type: biological term
Association: gene-biological term associations from literature-supported statements describing functions of genes
Measurement: association by literature curation
5-methyltetrahydrofolate-homocysteine methyltransferase. This gene encodes the 5-methyltetrahydrofolate-homocysteine methyltransferase. This enzyme, also known as cobalamin-dependent methionine synthase, catalyzes the final step in methionine biosynthesis. Mutations in MTR have been identified as the underlying cause of methylcobalamin deficiency complementation group G. Alternatively spliced transcript variants encoding distinct isoforms have been found for this gene. [provided by RefSeq, May 2014] (NCBI Entrez Gene Database, 4548)

Genes (15):
SLC19A2, MTHFD1, TYMS, ACE, MTHFR, CDKN2A, CBS, MTRR, NAT2, MTR, TCN1, MUC5AC, NOS3, GSTT1, SLC19A1
